Corticotropin-lipotropin (POMC)
Therapeutic Target Database, literature-reported target

Gene: POMC
Synonyms: Pro-opiomelanocortin
Function: Corticotropin: Stimulates the adrenal glands to release cortisol.

Drugs by highest clinical status
Investigative: Dihydromorphine (agonist)
